microRNA set: cellular response to sterol depletion
Species: Homo sapiens
Database: miEAA, miRPathDB GO Biological process mature

microRNAs (1):
hsa-miR-30c-5p
